Mycobacterium tuberculosis H37Ra: curated Gene Ontology annotations
Source: UniProt-GOA
Evidence codes: EXP inferred from experiment; IDA direct assay; IMP mutant phenotype; IPI physical interaction; ISS sequence or structural similarity

5'-3' DNA helicase activity (molecular function, GO:0043139)
- dinG (ATP-dependent helicase DinG): enables, EXP PMID:25059658

D-amino-acid oxidase activity (molecular function, GO:0003884)
- dao (D-amino-acid oxidase): enables, ISS

DNA topoisomerase type I (single strand cut, ATP-independent) activity (molecular function, GO:0003917)
- topA (DNA topoisomerase 1): enables, EXP PMID:25200077

NAD-dependent protein lysine deacetylase activity (molecular function, GO:0034979)
- cobB (NAD-dependent protein deacylase): enables, EXP PMID:28935371

O-methyltransferase activity (molecular function, GO:0008171)
- mmaA3 (Methoxy mycolic acid synthase MmaA3): enables, IMP PMID:10852869; enables, IMP PMID:8917504

acetaldehyde dehydrogenase (acetylating, NAD+) activity (molecular function, GO:0008774)
- hsaG (Propanal dehydrogenase (CoA-propanoylating)): enables, ISS

adenosine kinase activity (molecular function, GO:0004001)
- adoK (Adenosine kinase): enables, EXP PMID:14594827

alpha,alpha-trehalose-phosphate synthase (GDP-forming) activity (molecular function, GO:0047260)
- otsA (Trehalose-6-phosphate synthase): enables, ISS

alpha,alpha-trehalose-phosphate synthase (UDP-forming) activity (molecular function, GO:0003825)
- otsA: enables, ISS

beta-lactamase activity (molecular function, GO:0008800)
- blaC (Beta-lactamase): enables, EXP PMID:9624479

cyclopropane-fatty-acyl-phospholipid synthase activity (molecular function, GO:0008825)
- mmaA2 (Cyclopropane mycolic acid synthase MmaA2): enables, IMP PMID:8917504
- cmaA1 (Cyclopropane mycolic acid synthase 1): enables, IMP PMID:7604045

ferroxidase activity (molecular function, GO:0004322)
- hupB (DNA-binding protein HupB): enables, ISS

glucokinase activity (molecular function, GO:0004340)
- ppgK (Polyphosphate glucokinase): enables, EXP PMID:8703950; enables, EXP PMID:8381043

glycerol kinase activity (molecular function, GO:0004370)
- glpK (Glycerol kinase): enables, ISS

identical protein binding (molecular function, GO:0042802)
- phoP (Two component system response transcriptional positive regulator PhoP): enables, IPI with UniProtKB:A5U0E5 PMID:19820095
- hbhA (Heparin-binding hemagglutinin): enables, IPI with UniProtKB:A5TZK3 PMID:20178790; enables, IPI with UniProtKB:A5TZK3 PMID:22306117

initiation-specific glycolipid 1,6-alpha-mannosyltransferase activity (molecular function, GO:0033164)
- pimC (GDP-mannose-dependent alpha-(1-6)-phosphatidylinositol dimannoside mannosyltransferase): enables, ISS

methyltransferase activity (molecular function, GO:0008168)
- mmaA2: enables, IMP PMID:8917504
- mmaA4 (Hydroxymycolate synthase MmaA4): enables, IMP PMID:8917504

phosphatidylinositol alpha-mannosyltransferase activity (molecular function, GO:0043750)
- pimC: enables, ISS

polyphosphate-glucose phosphotransferase activity (molecular function, GO:0047330)
- ppgK: enables, EXP PMID:8703950; enables, EXP PMID:8381043

protein binding (molecular function, GO:0005515)
- ftsE (Cell division ATP-binding protein FtsE): enables, IPI with UniProtKB:A5U7B6 PMID:16416128
- ftsX (Cell division protein FtsX): enables, IPI with UniProtKB:A5U7B7 PMID:16416128

protein homodimerization activity (molecular function, GO:0042803)
- pheA (Prephenate dehydratase): enables, ISS

protein serine kinase activity (molecular function, GO:0106310)
- pknE (Serine/threonine-protein kinase PknE): enables, EXP PMID:24816602

protein-lysine-acetyltransferase activity (molecular function, GO:0061733)
- eis (N-acetyltransferase Eis): enables, EXP PMID:34224344; enables, EXP PMID:26817737
- MRA_0812 (Acetyl- and succinyl-CoA transferase MRA_812): enables, EXP PMID:34224344

protein-succinyllysine desuccinylase activity (molecular function, GO:0036055)
- cobB: enables, EXP PMID:34224344

aerobic respiration (biological process, GO:0009060)
- dao: involved in, IMP PMID:26531045

carbohydrate phosphorylation (biological process, GO:0046835)
- mak (Maltokinase): involved in, ISS

glycerol metabolic process (biological process, GO:0006071)
- glpK: involved in, ISS

glycine catabolic process (biological process, GO:0006546)
- dao: involved in, IMP PMID:26531045

glycolipid biosynthetic process (biological process, GO:0009247)
- pimC: involved in, ISS

lipid biosynthetic process (biological process, GO:0008610)
- mmaA2: involved in, IMP PMID:8917504
- mmaA4: involved in, IMP PMID:8917504
- mmaA3: involved in, IMP PMID:9781881; involved in, IMP PMID:8917504

trehalose biosynthetic process (biological process, GO:0005992)
- mak: involved in, ISS

bacterial extracellular vesicle (cellular component, GO:0097691)
- lpqH (Lipoprotein LpqH): located in, IDA PMID:26109643

cell envelope (cellular component, GO:0030313)
- era (GTPase Era): located in, EXP PMID:35917161

cell surface (cellular component, GO:0009986)
- glcB (Malate synthase G): located in, IDA PMID:16677310
- groEL2 (Chaperonin GroEL 2): located in, ISS

cytoplasm (cellular component, GO:0005737)
- pspA (PspA protein): located in, ISS
- dao: located in, IDA PMID:26531045

extracellular region (cellular component, GO:0005576)
- lprG (Lipoarabinomannan carrier protein LprG): located in, ISS
- blaC: located in, EXP PMID:9624479

membrane (cellular component, GO:0016020)
- ftsX: located in, IDA PMID:22006325

peptidoglycan-based cell wall (cellular component, GO:0009274)
- dao: located in, IDA PMID:26531045

periplasmic space (cellular component, GO:0042597)
- blaC: located in, ISS

plasma membrane (cellular component, GO:0005886)
- pknF (Serine/threonine-protein kinase PknF): located in, ISS
- pknE: located in, ISS
- ftsE: located in, EXP PMID:16416128
- mscL (Large-conductance mechanosensitive channel): located in, ISS
- ftsX: located in, IDA PMID:16416128; located in, IDA PMID:22006325
- pknB (Serine/threonine-protein kinase PknB): located in, ISS
